Organism: Mus musculus
Source: miEAA, miRTarBase mature

microRNAs (8):
mmu-miR-329-3p, mmu-miR-362-3p, mmu-miR-466f-3p, mmu-miR-466i-3p, mmu-miR-466m-3p, mmu-miR-466n-3p, mmu-miR-466o-3p, mmu-miR-466q

microRNA set: Sytl4
